Transcription factor: MED25 (mediator complex subunit 25)
Species: Homo sapiens
Database: TransmiR v3, ChIP-seq

Level 1: binding at a predicted promoter (4):
- hsa-mir-10526
- hsa-mir-125b-1
- hsa-mir-3605
- hsa-mir-584

Level 2: binding at a promoter supported by high-throughput data (2):
hsa-let-7a-2, hsa-mir-100
